# rectum primordium

Organism: Drosophila melanogaster
Source: Alliance of Genome Resources curated wild-type expression

A(n) primordium that develops into some embryonic/larval rectum. It develops from some hindgut proper primordium.

Genes expressed here (12):
- AMPdeam (AMP deaminase): (embryonic stage 11, RNA in situ); (embryonic stage 12, RNA in situ)
- ap (apterous): (embryonic stage 11, RNA in situ); (embryonic stage 12, RNA in situ)
- Dys (Dystrophin): (embryonic stage 13, RNA in situ) PMID:15161095; (embryonic stage 12, RNA in situ); 1 more
- fkh (fork head): (embryonic stage 12, RNA in situ); (embryonic stage 11, RNA in situ)
- hh (hedgehog): (embryonic stage 13, RNA in situ) PMID:11784087
- knrl (knirps-like): (embryonic stage 12, RNA in situ); (embryonic stage 11, RNA in situ)
- Lgr1 (Leucine-rich repeat-containing G protein-coupled receptor 1): (embryonic stage 11, RNA in situ); (embryonic stage 12, RNA in situ)
- Nmdmc (NAD-dependent methylenetetrahydrofolate dehydrogenase): (embryonic stage 12, RNA in situ); (embryonic stage 11, RNA in situ)
- otp (orthopedia): (embryonic stage 13, RNA in situ) PMID:11784087; (embryonic stage 11, RNA in situ) PMID:11784087; 1 more
- RpL3 (Ribosomal protein L3): (embryonic stage 11, RNA in situ); (embryonic stage 12, RNA in situ)
- Ser (Serrate): (embryonic stage 13, RNA in situ) PMID:11784087
- spir (spire): (embryonic stage 11, RNA in situ); (embryonic stage 12, RNA in situ)

Identifier: FBbt:00005506
Parent terms: is a developing embryonic structure; is a primordium; is a posterior ectoderm derivative; part of late extended germ band embryo; part of dorsal closure embryo
